nuclear fallout WBPhenotype:0001953
Caenorhabditis elegans, WormEnrichr library RNAi Phenotypes WormBase 2018

Set type: genes associated with a phenotype

Genes (60):
evl-20, sly-1, ect-2, rpsa-1, dut-1, sec-23, dlc-1, cct-8, perm-1, cct-5, pigb-1, tln-1, ints-4, osgn-1, hmgs-1, let-765, fasn-1, rpc-2, hst-1, cyk-4, csn-6, eif-1, eif-3.E, rab-11.1, rhgf-3,
spin-2, pqn-80, eif-3.D, noah-2, act-2, tba-1, copb-2, tkr-3, hcp-3, act-4, itr-1, egl-45, syf-1, cct-7, let-502, mdt-17, glp-4, knl-2, rho-1, unc-45, acs-1, tba-4, act-5, ostd-1, nkb-1,
tba-2, cct-2, mdt-15, pes-8, rab-11.2, act-3, act-1, copd-1, ostb-1, nmy-2
